synaptic transmission, cholinergic
Danio rerio, Gene Ontology annotations

The vesicular release of acetylcholine from a presynapse, across a chemical synapse, the subsequent activation of dopamine receptors at the postsynapse of a target cell (neuron, muscle, or secretory cell) and the effects of this activation on the postsynaptic membrane potential and ionic composition of the postsynaptic cytosol. This process encompasses both spontaneous and evoked release of neurotransmitter and all parts of synaptic vesicle exocytosis. Evoked transmission starts with the arrival of an action potential at the presynapse.

Identifier: GO:0007271
Synonyms: cholinergic synaptic transmission
Parent terms: is a chemical synaptic transmission
Aspect: biological process
Evidence codes: IBA biological aspect of ancestor; IDA direct assay; IEA electronic annotation; IMP mutant phenotype

Genes annotated directly (6):
- gaa (alpha glucosidase): acts upstream of or within, IMP PMID:33724918
- chrng (cholinergic receptor, nicotinic, gamma): acts upstream of or within, IDA PMID:21844221 | involved in, IBA
- chrna1 (cholinergic receptor nicotinic alpha 1 subunit): acts upstream of or within, IDA PMID:21844221 | involved in, IBA
- chrnb1l (cholinergic receptor, nicotinic, beta 1 (muscle) like): involved in, IEA
- chrnb4 (cholinergic receptor nicotinic beta 4 subunit): involved in, IBA; IEA
- chrne (cholinergic receptor, nicotinic, epsilon): acts upstream of or within, IDA PMID:21844221 | involved in, IBA

Genes annotated directly: involved in, IBA (13):
chrna10a chrna10b chrna11 chrna2b chrna4a chrna8 chrna9a chrna9b chrnb2 chrnb5a ric3a si:ch73-278m9.1 slc5a7b
